Organism: Sus scrofa
Source: Gene Ontology annotations
Aspect: molecular function
Evidence codes: IBA biological aspect of ancestor; IEA electronic annotation

Genes annotated directly (2):
- TTLL8 (tubulin tyrosine ligase like 8): enables, IBA; IEA
- TTLL3 (tubulin tyrosine ligase like 3): enables, IBA; IEA

GO term: protein-glycine ligase activity, initiating
Catalysis of the posttranslational transfer of a glycine residue to the gamma-carboxyl group(s) of one or more specific glutamate residues on a target protein.
Identifier: GO:0070736
Synonyms: protein glycylase activity, initiating
Parent terms: is a protein-glycine ligase activity
